# ZBTB32 (zinc finger and BTB domain containing 32)

Organism: Homo sapiens
Source: ChEA3, GTEx co-expression library
Content: the 300 genes whose expression follows the factor's most closely across GTEx samples

Co-expressed genes (300):
FBXO43, TMPO-AS1, DBF4, SPAG5, AUNIP, ITPRIPL1, TPTE2, CNTRL, KIF2C, TH2LCRR, NEK2, SPATA3-AS1, SUV39H2, CDC25C, KIF24, PKMYT1, CDC25A, PSMA8, AGBL3, TMEM277P, FANCD2, DDX39A, DNAH8, CENPU, PTTG1,
CDCA5, TDP1, CCNB2, LEKR1, CCDC150, SYCE2, MED26, LRRIQ3, KIF15, SLC9B1, LYAR, RNF32, DOT1L, RPL39L, STAG3, CDKN3, KDM4D, NUF2, C11orf65, MRGBP, CDCA2, UBE2S, C16orf95, DPY19L2P2, SENP1,
IL13, RUVBL2, IZUMO4, PPM1G, RIBC2, GINS1, TULP2, PAOX, PFN4, NUP155, SYCE3, ZMYND10, DRC10, YBX2, RNF138, C1orf167, IL4I1, GTSF1, TCP10L2, TBL2, SPINK2, RAD17, TSSK4, FAM186B, LRWD1,
C9orf43, LEF1-AS1, DNAAF8, CCDC42, KPNA2, PLK4, SPATA33, LINC02901, CDC45, ZPBP2, CATSPERG, ST7-OT4, NUP188, RBMXL2, ACRBP, KNL1, MORC2-AS1, C16orf90, PABPC3, SPATA8, ADAD2, C12orf42, CFAP57, TCAM1P, DBF4B,
PBK, RPL10L, TEX30, RNF113B, BUB1B, MAP3K14-AS1, HERC5, CETN1, C1orf94, PRPS1L1, TMEM225B, AURKC, MFSD6L, DYDC1, ZNF318, C1orf56, CCDC87, ZNF473, ADAM2, TIMD4, ADAM18, BUB1, PPP6R1, ZFAND4, RBAKDN,
EID3, EXD1, MYADML, WDR62, HSF5, CHCT1, PCSK4, SHCBP1L, RSPH6A, ROPN1, FKBP6, SMG7-AS1, VASH2, BEND4, HDGFL1, GMPS, SRRM2-AS1, CCDC157, FNDC11, SLCO6A1, SEPTIN12, LDHC, MSL3B, MCHR2-AS1, PPP3R2,
WDR88, SYNGR4, MARCHF11, TUBA3C, DSCR8, USP29, LINC01191, PHF7, NCAPH, HSF2BP, LINC00661, DSCR9, ZPBP, TMPRSS12, KCTD19, CATSPERD, DNAJC5B, FAM225A, LMNB1-DT, WDR87, POM121L12, CMTM2, ISG20L2, TSACC, SPATA31D1,
SPDYA, RAD54L, TTLL13, CETN3, ODF2, CCDC138, TUBG1, KRABD1, PPP1R2B, SLC6A16, COX6B2, UBE2N, AGBL5, NUP210L, PRKACG, COX8C, VRK3, STKLD1, NUTM1, TTK, UBE2L5, CCT6B, FAM170A, CAPN11, CCDC34,
SPATA24, RAD51, ELP5, CCDC38, CFAP184, CATSPERZ, GJA8, DNHD1, GLB1L, TMEM191A, ASF1B, ACR, WDR53, MARCHF10, TPD52L3, PHKG2, KRT18P55, ROPN1L, TESMIN, REC114, CCDC158, TTC21A, POU5F2, LINC00837, DTL,
POM121L2, DMRTB1, LRRC36, LRRC18, DNM1P46, LRR1, DUSP15, REXO5, MAEL, C16orf96, SPA17, SAYSD1, GGN, WBP2NL, CALR3, SPATA22, ALKBH7, GGA1, VCF1, TCP10L3, ZNF646, KNTC1, CCDC7, TCP10L, PRKAR2A-AS1,
TKTL2, ADAM30, CEP152, MGAT4D, LINC01206, PDHA2, PMFBP1, C2orf42, PROCA1, BIRC8, COIL, SPACA1, CFAP53, ABHD1, COX7B2, FAM221B, SPACA3, PCYT2, TEX38, TMEM191C, DYNLRB2, MOV10L1, LINC00567, ERICH6, SPATA16,
BTG4, ACRV1, SGO2, RFPL3S, DRC7, DRC5, ZNF829, HORMAD2, LINC01685, SPATA4, LYZL2, MROH2B, TBATA, CCDC182, CCDC27, GK2, KIF9, PIH1D2, ACTL10, LINC01015, BOD1L2, LYZL4, FBXO24, SUN5, GOLGA2P9
